Relations of Homo sapiens FAAP24 in curated interaction databases, through Pathway Commons

FAAP24 interacts with APEX1 (BioGRID) [PMID 28986522]; APP (BioGRID) [PMID 21832049]; ATR (BioGRID) [PMID 18995830]; ATRIP (BioGRID) [PMID 18995830]; BRCA1 (IntAct/BioGRID) [PMID 29656893]; CENPS (BioGRID) [PMID 20347428, 20347429, 24699063, 33961781]; CENPX (BioGRID) [PMID 20347428]; CLK2 (BioGRID) [PMID 18995830]; DDX39A (BioGRID) [PMID 32393512]; EME2 (BioGRID) [PMID 17289582]; FAAP100 (BioGRID) [PMID 22343915]; FAAP20 (BioGRID) [PMID 22705371]; FANCA (IntAct/BioGRID) [PMID 17289582, 20347428, 22343915]; FANCB (IntAct/BioGRID) [PMID 17289582]; FANCG (IntAct/BioGRID) [PMID 17289582]; FANCL (IntAct/BioGRID) [PMID 17289582]; FANCM (IntAct/DIP/BioGRID/HPRD) [PMID 17289582, 18285517, 18995830, 20064461, 20347428, 20347429 and 6 more]; H4C1 (BioGRID) [PMID 30804502]; H4C11 (BioGRID) [PMID 30804502]; H4C12 (BioGRID) [PMID 30804502]; H4C13 (BioGRID) [PMID 30804502]; H4C14 (BioGRID) [PMID 30804502]; H4C15 (BioGRID) [PMID 30804502]; H4C16 (BioGRID) [PMID 30804502]; H4C2 (BioGRID) [PMID 30804502].
FAAP24 interacts with H4C3 (BioGRID) [PMID 30804502]; H4C4 (BioGRID) [PMID 30804502]; H4C5 (BioGRID) [PMID 30804502]; H4C6 (BioGRID) [PMID 30804502]; H4C8 (BioGRID) [PMID 30804502]; H4C9 (BioGRID) [PMID 30804502]; LRRK2 (IntAct) [PMID 24947832]; RBBP6 (IntAct/BioGRID) [PMID 27107012]; TELO2 (BioGRID) [PMID 18995830]; TERT (BioGRID) [PMID 23741361]; TRAF6 (IntAct) [PMID 17353931].
FAAP24 is in a complex with CENPS (IntAct) [PMID 14681455, 20347429, 24773018]; CENPX (IntAct) [PMID 14681455, 20347429, 24773018]; FAAP100 (CORUM) [PMID 17396147]; FANCA (CORUM) [PMID 17396147]; FANCB (CORUM) [PMID 17396147]; FANCC (CORUM) [PMID 17396147]; FANCE (CORUM) [PMID 17396147]; FANCF (CORUM) [PMID 17396147]; FANCG (CORUM) [PMID 17396147]; FANCL (CORUM) [PMID 17396147]; FANCM (IntAct/CORUM) [PMID 14681455, 17396147, 20347429, 24773018].